# channel activator activity

Organism: Xenopus laevis
Source: Gene Ontology annotations
Aspect: molecular function
Evidence codes: ISS sequence or structural similarity

Direct interaction with a channel (binding or modification), resulting in its opening. A channel catalyzes energy-independent facilitated diffusion, mediated by passage of a solute through a transmembrane aqueous pore or channel.

Genes annotated directly (1):
- smdt1.S (single-pass membrane protein with aspartate-rich tail 1 S homeolog): enables, ISS

Further genes annotated to more specific terms (1):
akt1.S

Identifier: GO:0099103
Synonyms: channel gating activity
Parent terms: is a channel regulator activity; is a transporter activator activity
Child terms with annotated genes: potassium channel activator activity (1)
